# ESTRADIOL 3-BENZOATE

Organism: Homo sapiens
Source: DGIdb

Targets (10):
- SST (somatostatin): NCI
- GAL (galanin and GMAP prepropeptide): NCI
- GMNN (geminin DNA replication inhibitor): DTC
- BDNF (brain derived neurotrophic factor): NCI
- SLC2A4 (solute carrier family 2 member 4): NCI
- ATM (ATM serine/threonine kinase): DTC
- PRL (prolactin): NCI
- NPY (neuropeptide Y): NCI
- CAMK4 (calcium/calmodulin dependent protein kinase IV): NCI
- AR (androgen receptor): DTC, NCI
